Gene class: Brain expression cluster 17: Choroid plexus - Cilium
Species: Homo sapiens
Database: Human Protein Atlas

Genes (190):
A1BG, ACKR4, ACP6, ALG1, ALX4, ANKDD1B, ANKRD42, ANKRD45, ARMC2, ARMC9, B9D1, B9D2, BBOF1, BMP3, BTC, C10orf67, C11orf97, C16orf46, C2orf81, CAPS2, CCDC157, CCDC180, CCDC181, CCDC30, CCDC74A,
CCHCR1, CCNA1, CD164L2, CDHR3, CENPF, CEP126, CEP19, CEP41, CFAP119, CFAP184, CFAP206, CFAP210, CFAP221, CFAP251, CFAP263, CFAP44, CFAP46, CFAP54, CFAP61, CFAP69, CFAP74, CFAP92, CFAP96, CHST5, CIBAR1,
CIMIP5, CLBA1, CLDN18, CLDN4, CLGN, CLHC1, COLQ, COQ4, CYB5D1, CYP11B1, DAW1, DCDC2, DCDC2B, DNAAF10, DNAAF11, DNAAF4, DNAH1, DNAH2, DNAH6, DNAH7, DNAI7, DNAJC25, DRC2, DYDC1, DYNC2H1,
DYNC2LI1, DYNLT2B, DZANK1, DZIP3, ECT2L, EFCAB10, EFCAB12, EFCAB6, EFHC1, FAM187A, FAM227A, FAM237B, FBXW8, FBXW9, FER1L5, FLACC1, FOXO6, FZD3, GNG14, GON7, HBG2, HMGB1P1, IFT140, IFT46, IFT56,
IFT81, INSL5, IQANK1, IQCE, IQUB, KBTBD12, KIAA2012, KIF24, KIF9, LCA5, LCA5L, LETM2, LIAT1, LRGUK, LRRC43, MAK, MED25, METTL24, MINDY4, MIURF, MOK, MORN3, MYCBPAP, NAA40, NME5,
NME9, NOXRED1, NPHP1, ODAD4, OSCP1, PABPC1L, PACRGL, PIERCE1, PIERCE2, PPIL6, PRSS54, PTGDR, RAB36, RABL2A, RABL2B, RAD9A, ROPN1L, RPGRIP1L, RSPH10B, RSPH14, RSPH3, RSPH9, SACK1H, SAMD15, SAXO1,
SAXO2, SLC27A3, SLC9C2, SMIM34, SMPD2, SPATA33, SPATA4, SPATA6L, SPEF1, SPEF2, SPMIP6, STK36, TCTN2, TEKT3, TEX50, THBS3, TIGD4, TMEM232, TMEM234, TMEM52, TMEM67, TRPC6, TSNAXIP1, TTC21A, TTC5,
UBXN11, ULK4, VWA3A, WDR19, WDR27, WDR90, WDR93, WTIP, ZBBX, ZDHHC1, ZNF16, ZNF19, ZNF214, ZNF440, ZNF487
